# MP:0003643 spleen atrophy

Organism: Mus musculus
Source: Enrichr library MGI Mammalian Phenotype 2017
Set type: genes associated with a phenotype

Genes (17):
- Abl1 (Abl proto-oncogene 1, non-receptor tyrosine kinase)
- Asxl1 (ASXL transcriptional regulator 1)
- Cd2ap (CD2-associated protein)
- Ifng (interferon gamma)
- Nfkb2 (nuclear factor of kappa light polypeptide gene enhancer in B cells 2, p49/p100)
- Nfkbia (nuclear factor of kappa light polypeptide gene enhancer in B cells inhibitor, alpha)
- Nkx2-3 (NK2 homeobox 3)
- Psip1 (PC4 and SFRS1 interacting protein 1)
- Rora (RAR-related orphan receptor alpha)
- Rrm2b (ribonucleotide reductase M2 B (TP53 inducible))
- Scg5 (secretogranin V)
- Stk36 (serine/threonine kinase 36)
- Tcf3 (transcription factor 3)
- Tdp2 (tyrosyl-DNA phosphodiesterase 2)
- Tert (telomerase reverse transcriptase)
- Traf2 (TNF receptor-associated factor 2)
- Wwox (WW domain-containing oxidoreductase)
